microRNA set: B cell activation
Species: Homo sapiens
Database: miEAA, miRPathDB GO Biological process mature

microRNAs (31):
- hsa-miR-146a-5p
- hsa-miR-125a-5p
- hsa-miR-503-3p
- hsa-miR-145-5p
- hsa-miR-29b-3p
- hsa-let-7c-5p
- hsa-miR-320c
- hsa-miR-363-3p
- hsa-miR-4717-3p
- hsa-miR-125b-5p
- hsa-miR-6856-3p
- hsa-miR-181a-5p
- hsa-miR-181d-5p
- hsa-miR-181c-5p
- hsa-miR-451a
- hsa-miR-199a-5p
- hsa-miR-15a-5p
- hsa-miR-9-5p
- hsa-miR-27a-5p
- hsa-miR-127-3p
- hsa-miR-155-5p
- hsa-miR-21-5p
- hsa-miR-182-5p
- hsa-miR-223-3p
- hsa-miR-218-5p
- hsa-miR-106a-5p
- hsa-miR-126-3p
- hsa-miR-133a-3p
- hsa-miR-34a-5p
- hsa-miR-184
- hsa-miR-23b-3p
